Organism: Homo sapiens
Source: miEAA, GO Annotations indirect mature

microRNAs (1):
hsa-miR-9-5p

microRNA set: adenohypophysis development (GO:0021984)
